# PMC4082364-supp Ddu111 Ddu111Supp table10.xls-Table S10-Table S10 Common MSC WT1Wilms3 - Up-Regulated Vs Wilms3 shWT1 Downregulated

Organism: Homo sapiens
Source: Enrichr library Rummagene signatures
Set type: gene sets mined from supplementary tables of open-access papers
Resource: https://rummagene.com/

Labelled up (72):
- AKAP12 (A-kinase anchoring protein 12)
- ANK3 (ankyrin 3)
- APOL1 (apolipoprotein L1)
- APOL2 (apolipoprotein L2)
- APOL3 (apolipoprotein L3)
- APOL4 (apolipoprotein L4)
- ARID5B (AT-rich interaction domain 5B)
- ARL13B (ARF like GTPase 13B)
- BIRC5 (baculoviral IAP repeat containing 5)
- BNC2 (basonuclin zinc finger protein 2)
- BUB1 (BUB1 mitotic checkpoint serine/threonine kinase)
- CCNB2 (cyclin B2)
- CDC20 (cell division cycle 20)
- CDCA8 (cell division cycle associated 8)
- CDK1 (cyclin dependent kinase 1)
- CDKN3 (cyclin dependent kinase inhibitor 3)
- CDT1 (chromatin licensing and DNA replication factor 1)
- CENPF (centromere protein F)
- CENPW (centromere protein W)
- CEP55 (centrosomal protein 55)
- CLIC4 (CLIC family member 4)
- COL3A1 (collagen type III alpha 1 chain)
- CSNK1E (casein kinase 1 epsilon)
- ENAH (ENAH actin regulator)
- ESM1 (endothelial cell specific molecule 1)
- FAM168A (family with sequence similarity 168 member A)
- FANCD2 (FA complementation group D2)
- FMN2 (formin 2)
- GFPT1 (glutamine--fructose-6-phosphate transaminase 1)
- HCFC2 (host cell factor C2)
- HMGN2 (high mobility group nucleosomal binding domain 2)
- IRX3 (iroquois homeobox 3)
- KCNMA1 (potassium calcium-activated channel subfamily M alpha 1)
- KITLG (KIT ligand)
- LMNB1 (lamin B1)
- MINDY1 (MINDY lysine 48 deubiquitinase 1)
- MRPS6 (mitochondrial ribosomal protein S6)
- NCAPG (non-SMC condensin I complex subunit G)
- NCAPH (non-SMC condensin I complex subunit H)
- NDC80 (NDC80 kinetochore complex component)
- NECTIN3 (nectin cell adhesion molecule 3)
- NIPAL3 (NIPA like domain containing 3)
- NPR3 (natriuretic peptide receptor 3)
- NUF2 (NUF2 component of NDC80 kinetochore complex)
- OIP5 (Opa interacting protein 5)
- PAICS (phosphoribosylaminoimidazole carboxylase and phosphoribosylaminoimidazolesuccinocarboxamide synthase)
- PBK (PDZ binding kinase)
- PCM1 (pericentriolar material 1)
- PHACTR2 (phosphatase and actin regulator 2)
- PIMREG (PICALM interacting mitotic regulator)
- PLK1 (polo like kinase 1)
- PTMA (prothymosin alpha)
- PTX3 (pentraxin 3)
- RUMY1 (regulator of UNG2 and MKLN1 interacting yippee protein 1)
- RUMY2 (RUMY family member 2)
- RUMY3 (RUMY family member 3)
- RUMY4 (RUMY family member 4)
- SHCBP1 (SHC binding and spindle associated 1)
- SKA3 (spindle and kinetochore associated complex subunit 3)
- SKI (SKI proto-oncogene)
- SLC14A1 (solute carrier family 14 member 1 (Kidd blood group))
- SNAPC1 (small nuclear RNA activating complex polypeptide 1)
- SPC25 (SPC25 component of NDC80 kinetochore complex)
- STX6 (syntaxin 6)
- SUB1 (SUB1 regulator of transcription)
- TANK (TRAF family member associated NFKB activator)
- TMTC3 (transmembrane O-mannosyltransferase targeting cadherins 3)
- TPTEP2-CSNK1E (TPTEP2-CSNK1E readthrough)
- TRMT5 (tRNA methyltransferase 5)
- TROAP (trophinin associated protein)
- UBE2C (ubiquitin conjugating enzyme E2 C)
- UBTD2 (ubiquitin domain containing 2)

Study: PMC4082364
